# positive regulation of biomineral tissue development

Organism: Bos taurus
Source: Gene Ontology annotations
Aspect: biological process
Evidence codes: IEA electronic annotation

Any process that activates or increases the frequency, rate or extent of biomineral tissue development, the formation of hard tissues that consist mainly of inorganic compounds.

Genes annotated directly (3):
- AMTN (amelotin): involved in, IEA
- FBXO5 (F-box protein 5): involved in, IEA
- ODAPH (odontogenesis associated phosphoprotein): involved in, IEA

Further genes annotated to more specific terms (25):
ISG15, ALOX5, ENAM, TFAP2A, KL, FZD9, PTN, MEF2C, SLC20A2, BMPR1B, BMP7, BMP6, PKDCC, GPM6B, FBN2, WNT6, BMP4, NELL1, BMPR2, PTH, ACTN3, OSR1, WNT4, LTF, SLC8A1

Identifier: GO:0070169
Parent terms: is a positive regulation of developmental process; is a regulation of biomineral tissue development
Regulates: positively regulates biomineral tissue development
Child terms with annotated genes: positive regulation of bone mineralization (23); positive regulation of tooth mineralization (5)
